Compound: talipexole
Species: Homo sapiens
Database: DrugCentral

Targets (10):
- ADRA1B (adrenoceptor alpha 1B): pKi 5.41; gpcr
- ADRA1D (adrenoceptor alpha 1D): pKi 5.9; gpcr
- ADRA2A (adrenoceptor alpha 2A): pKi 6.915; gpcr
- ADRA2B (adrenoceptor alpha 2B): pKi 6.69; gpcr
- ADRA2C (adrenoceptor alpha 2C): pKi 6.695; gpcr
- DRD2 (dopamine receptor D2): pKi 6.309; gpcr
- DRD3 (dopamine receptor D3): pKi 7.481; gpcr
- DRD4 (dopamine receptor D4): pKi 6.48; gpcr
- DRD5 (dopamine receptor D5): pKi 5.46; gpcr
- HTR1A (5-hydroxytryptamine receptor 1A): pKi 5.77; gpcr
